Disease: EAST syndrome
Species: Homo sapiens
Database: Alliance of Genome Resources disease annotations
Description: A syndrome characterized by seizures, sensorineural deafness, ataxia, mental retardation, and electrolyte imbalance and has material basis in homozygous or compound heterozygous mutation in the KCNJ10 gene on chromosome 1q23.
Identifier: DOID:0060484
Synonyms: epilepsy, ataxia, sensorineural deafness and tubulopathy; seizures, sensorineural deafness, ataxia, intellectual disability, and electrolyte imbalance syndrome; seizures, sensorineural deafness, ataxia, mental retardation and electrolyte imbalance; SESAMES; SeSAME syndrome
Parent terms: is a autosomal recessive disease; is a sensorineural hearing loss; is a intellectual disability; is a visual epilepsy; is a syndrome
Evidence codes: IAGP association of genotype and phenotype; IEA electronic annotation

Associated genes (7):
- KCNJ4 (potassium inwardly rectifying channel subfamily J member 4): implicated via orthology, IEA based on Irk2 (Dme)
- KCNJ16 (potassium inwardly rectifying channel subfamily J member 16): implicated via orthology, IEA based on Irk2 (Dme)
- KCNJ10 (potassium inwardly rectifying channel subfamily J member 10): implicated, IAGP PMID:19420365; IAGP | implicated via orthology, IEA based on Kcnj10 (Mmu), kcnj10a (Dre)
- KCNJ18 (potassium inwardly rectifying channel subfamily J member 18): implicated via orthology, IEA based on Irk2 (Dme)
- KCNJ2 (potassium inwardly rectifying channel subfamily J member 2): implicated via orthology, IEA based on Irk2 (Dme)
- KCNJ12 (potassium inwardly rectifying channel subfamily J member 12): implicated via orthology, IEA based on Irk2 (Dme)
- KCNJ14 (potassium inwardly rectifying channel subfamily J member 14): implicated via orthology, IEA based on Irk2 (Dme)
